Gene set: single-organism developmental process (part 1 of 2)
Species: Homo sapiens
Database: Harmonizome dataset GO Biological Process Annotations 2015
Description: A biological process whose specific outcome is the progression of an integrated living unit: an anatomical structure (which may be a subcellular structure, cell, tissue, or organ), or organism over time from an initial condition to a later condition, involving only one organism. (Gene Ontology, GO_0044767)
Link: http://amigo.geneontology.org/amigo/term/GO:0044767
Set type: biological process

Genes (4069):
A2M, AACS, AAMP, AARD, AARS1, ABCA12, ABCB5, ABCB6, ABHD5, ABI1, ABL1, ABL2, ABLIM1, ABLIM3, ABR, ABT1, ACADVL, ACAT1, ACD, ACE, ACER1, ACHE, ACIN1, ACKR2, ACKR3,
ACO1, ACP5, ACRV1, ACSBG2, ACSL3, ACSL4, ACSL6, ACTA1, ACTA2, ACTB, ACTC1, ACTL6A, ACTL8, ACTR2, ACTR3, ACVR1, ACVR1B, ACVR1C, ACVR2A, ACVR2B, ACVRL1, ADA, ADA2, ADAD1, ADAM10,
ADAM12, ADAM15, ADAM17, ADAM18, ADAM19, ADAM8, ADAM9, ADAMTS1, ADAMTS16, ADAMTS18, ADAMTS2, ADAMTS9, ADAP2, ADAR, ADCY1, ADCYAP1, ADCYAP1R1, ADD1, ADD2, ADGRA2, ADGRB1, ADGRF5, ADGRG1, ADH5, ADIG,
ADIPOQ, ADIPOR2, ADIRF, ADM, ADM2, ADNP2, ADRA1A, ADRA1B, ADRA1D, ADRA2B, ADRB1, ADRB2, ADRB3, AEBP1, AFDN, AFF2, AFF3, AFF4, AFG2A, AFG3L2, AGFG1, AGGF1, AGO2, AGPAT5, AGR2,
AGT, AGTPBP1, AGTR1, AGTR2, AHI1, AHR, AHSP, AICDA, AIDA, AIMP1, AIMP2, AK2, AK7, AKAP9, AKIP1, AKIRIN2, AKR1C1, AKR1C2, AKR1C3, AKT1, AKT2, ALAS2, ALDH1A2, ALDH1A3, ALDH3A1,
ALDH5A1, ALDH6A1, ALDH9A1, ALDOC, ALG5, ALK, ALKBH1, ALKBH5, ALOX12, ALOX15B, ALOXE3, ALPK3, ALPL, ALS2, ALX1, ALX3, ALX4, ALYREF, AMBN, AMBRA1, AMELX, AMER1, AMFR, AMH, AMHR2,
AMIGO1, AMIGO2, AMIGO3, AMN, AMOT, AMTN, ANG, ANGPT1, ANGPT2, ANGPT4, ANGPTL2, ANGPTL3, ANGPTL4, ANGPTL6, ANGPTL8, ANK1, ANK2, ANK3, ANKRD1, ANKRD11, ANKRD17, ANKRD2, ANKRD33, ANKRD7, ANKS1A,
ANLN, ANO1, ANP32B, ANPEP, ANTXR1, ANXA1, ANXA13, ANXA2, ANXA4, ANXA7, APAF1, APBA1, APBA2, APBA3, APBB1, APC, APCDD1, APEX1, APH1A, APLNR, APLP1, APLP2, APOA1, APOA2, APOA5,
APOB, APOD, APOE, APOL2, APOLD1, APP, AQP1, AQP2, AQP3, AQP5, AQP6, AR, ARC, ARCN1, AREG, ARF4, ARF6, ARFRP1, ARG1, ARHGAP12, ARHGAP22, ARHGAP24, ARHGAP35, ARHGAP5, ARHGDIB,
ARHGEF15, ARHGEF2, ARHGEF26, ARHGEF28, ARHGEF7, ARID1A, ARID4A, ARID4B, ARID5A, ARID5B, ARIH2, ARL11, ARL13B, ARL3, ARL4A, ARL6, ARMC6, ARNT, ARNT2, ARRB2, ARTN, ARVCF, ARX, ASAH1, ASAP1,
ASB1, ASB2, ASCL1, ASCL2, ASF1A, ASF1B, ASH2L, ASNS, ASPH, ASPM, ASS1, ASXL1, ASXL2, ASZ1, ATAT1, ATF2, ATF3, ATF5, ATG5, ATG7, ATIC, ATL1, ATM, ATOH1, ATOH7,
ATOH8, ATP11C, ATP2B2, ATP5F1A, ATP5F1B, ATP5IF1, ATP5PB, ATP5PF, ATP6AP2, ATP6V0D1, ATP6V1B1, ATP6V1D, ATP7A, ATP8A2, ATP8B1, ATR, ATRAID, ATRN, ATRNL1, ATRX, ATXN1, ATXN1L, ATXN2, AURKA, AURKB,
AVIL, AVPR1A, AXIN1, AXIN2, AXL, AZI2, B2M, B4GALT1, B9D1, B9D2, BAAT, BAG3, BAG6, BAIAP2, BAK1, BANP, BARHL1, BARHL2, BARX1, BARX2, BASP1, BATF, BATF2, BATF3, BAX,
BAZ1B, BBIP1, BBOF1, BBS1, BBS10, BBS2, BBS4, BBS5, BBS7, BBS9, BBX, BCAN, BCAP29, BCAR3, BCAS3, BCCIP, BCHE, BCL10, BCL11A, BCL11B, BCL2, BCL2L1, BCL2L11, BCL3, BCL6,
BCL9, BCL9L, BCOR, BCR, BDH1, BDH2, BDNF, BECN1, BEX1, BEX3, BFSP1, BFSP2, BGLAP, BHLHA15, BHLHA9, BHLHE22, BHLHE41, BICC1, BID, BIK, BIN1, BIN3, BIRC2, BIRC6, BLK,
BLM, BLNK, BLOC1S3, BLOC1S5, BLOC1S6, BMAL1, BMP1, BMP10, BMP15, BMP2, BMP3, BMP4, BMP5, BMP6, BMP7, BMP8A, BMP8B, BMPER, BMPR1A, BMPR1B, BMPR2, BMX, BNC2, BNIP2, BNIP3,
BOC, BOK, BOLL, BORCS8, BPGM, BPNT2, BPTF, BRAF, BRCA1, BRCA2, BRDT, BRK1, BRME1, BRSK1, BRSK2, BSCL2, BSG, BSPH1, BST1, BST2, BTBD3, BTBD7, BTF3, BTG2, BTG4,
BTK, BTRC, BYSL, BZW2, C14orf39, C1GALT1, C1GALT1C1, C1QB, C1QTNF3, C2CD3, C5, C5AR1, C6, C6orf58, CA10, CA2, CA9, CABP4, CABYR, CACNA1A, CACNA1F, CACNA1H, CACNA1S, CACNA2D2, CACNB4,
CACTIN, CACYBP, CAD, CADM1, CADM2, CALB1, CALCA, CALCRL, CALR, CALR3, CAMK2D, CAMK2G, CAMK4, CAND1, CANX, CAPN2, CAPN3, CAPZA3, CARM1, CARMIL2, CASP14, CASP2, CASP3, CASP5, CASP6,
CASP8, CASP9, CASZ1, CAT, CATSPER1, CATSPER2, CATSPER3, CATSPER4, CATSPERB, CATSPERD, CATSPERG, CATSPERZ, CAV1, CAV2, CAV3, CAVIN4, CBFA2T2, CBFA2T3, CBFB, CBLN1, CBR1, CBX2, CBX7, CBY1, CC2D2A,
CCBE1, CCDC14, CCDC182, CCDC28B, CCDC39, CCDC40, CCDC47, CCDC66, CCDC85B, CCDC85C, CCHCR1, CCIN, CCK, CCKAR, CCKBR, CCL11, CCL17, CCL19, CCL2, CCL21, CCL3, CCM2, CCM2L, CCN1, CCN2,
CCNA2, CCNB1, CCNB1IP1, CCNB2, CCND1, CCNF, CCNG1, CCNK, CCNO, CCR7, CCSAP, CD109, CD164, CD24, CD248, CD28, CD34, CD3D, CD4, CD40LG, CD44, CD63, CD79A, CD86, CD8A,
CD9, CDC25B, CDC42, CDC73, CDH1, CDH11, CDH13, CDH15, CDH2, CDH22, CDH3, CDH5, CDK1, CDK13, CDK20, CDK4, CDK5, CDK5R1, CDK5R2, CDK5RAP1, CDK5RAP2, CDK5RAP3, CDK6, CDKL1, CDKL3,
CDKN1A, CDKN1B, CDKN1C, CDKN2A, CDKN2B, CDKN2C, CDON, CDSN, CDX1, CDX2, CDX4, CEACAM1, CEBPA, CEBPB, CEBPE, CEBPG, CECR2, CELA1, CELF1, CELF4, CELSR1, CELSR2, CELSR3, CEMIP2, CEND1,
CENPE, CENPF, CENPU, CEP120, CEP126, CEP131, CEP162, CEP164, CEP20, CEP250, CEP290, CEP41, CEP57, CEP83, CEP89, CER1, CERS3, CERT1, CES1, CFAP20, CFAP221, CFAP263, CFAP410, CFAP46, CFAP74,
CFC1, CFC1B, CFDP1, CFL1, CFLAR, CFTR, CGN, CHAC1, CHAD, CHAT, CHD2, CHD5, CHD7, CHD8, CHEK1, CHEK2, CHI3L1, CHL1, CHM, CHODL, CHRD, CHRDL1, CHRDL2, CHRNA1, CHRNA10,
CHRNA9, CHRNB1, CHRNB2, CHRND, CHST11, CHST2, CHSY1, CHUK, CHURC1, CHURC1-FNTB, CIAO3, CIAPIN1, CIB1, CIC, CILK1, CIMAP1A, CISD2, CIT, CITED1, CITED2, CKB, CLC, CLCF1, CLCN2, CLDN3,
CLEC1B, CLEC5A, CLIC4, CLIP3, CLMP, CLN5, CLN8, CLP1, CLPTM1, CLTC, CLU, CMA1, CMTM7, CNFN, CNGA3, CNMD, CNN2, CNN3, CNOT1, CNOT2, CNOT3, CNP, CNR1, CNTF, CNTFR,
CNTN1, CNTN4, CNTNAP1, CNTNAP2, COBL, COL11A1, COL12A1, COL13A1, COL15A1, COL18A1, COL19A1, COL1A1, COL1A2, COL24A1, COL27A1, COL2A1, COL3A1, COL4A1, COL4A2, COL4A3, COL4A4, COL5A1, COL5A2, COL6A1, COL6A3,
COL7A1, COL8A1, COL8A2, COL9A1, COL9A3, COLEC11, COMP, COPRS, COPS2, COPS3, COQ7, COX17, COX6B1, CPB2, CPE, CPLANE2, CPLX2, CPQ, CPS1, CPT1A, CR2, CRABP1, CRABP2, CRB1, CRB2,
CREB1, CREB3L2, CREB5, CREBBP, CREBL2, CREG1, CRELD1, CREM, CRH, CRHR1, CRIP1, CRIP2, CRIPTO, CRISPLD1, CRISPLD2, CRKL, CRP, CRTAC1, CRX, CRYAB, CRYBA1, CRYBA2, CRYBA4, CRYBB2, CRYGA,
CRYGB, CRYGC, CRYGD, CRYGS, CSDE1, CSF1, CSF1R, CSF2, CSF3, CSF3R, CSK, CSNK1A1L, CSNK2B, CSPG4, CSPG5, CSRNP1, CSRP2, CSRP3, CSTA, CTBP1, CTBP2, CTC1, CTF1, CTHRC1, CTNNA1,
CTNNA2, CTNNB1, CTNNBIP1, CTNND1, CTNND2, CTNS, CTR9, CTSB, CTSC, CTSH, CTSV, CTSZ, CTTN, CTTNBP2, CUL1, CUL3, CUL4A, CUL7, CUX1, CX3CL1, CXADR, CXCL10, CXCL12, CXCL13, CXCL14,
CXCL17, CXCL8, CXCR2, CXCR3, CXCR4, CXCR5, CYB5R4, CYFIP1, CYLC1, CYLC2, CYP11A1, CYP17A1, CYP19A1, CYP1A1, CYP1A2, CYP1B1, CYP24A1, CYP26A1, CYP26B1, CYP26C1, CYP7B1, CYS1, CYTL1, DAAM2, DAB1,
DAB2, DAB2IP, DACT1, DACT2, DAD1, DAG1, DAND5, DAPK3, DAPL1, DAZ1, DAZ2, DAZ3, DAZ4, DAZAP1, DAZL, DBI, DBNL, DBP, DBX1, DCAF1, DCAF7, DCC, DCDC2, DCHS1, DCLK1,
DCLRE1C, DCN, DCSTAMP, DCT, DCX, DDC, DDIAS, DDIT3, DDIT4, DDR1, DDR2, DDX1, DDX20, DDX21, DDX25, DDX4, DDX41, DDX5, DEAF1, DEUP1, DGCR2, DGKD, DGKG, DHCR24, DHCR7,
DHH, DHRS2, DHRS3, DHRS9, DHTKD1, DHX9, DIAPH2, DICER1, DIP2A, DIS3L2, DISP1, DIXDC1, DKK1, DKK2, DKK3, DKK4, DLC1, DLD, DLG1, DLG3, DLG4, DLG5, DLK1, DLL1, DLL3,
DLL4, DLX1, DLX2, DLX3, DLX4, DLX5, DLX6, DMBT1, DMBX1, DMC1, DMD, DMRT1, DMRT3, DMRTA1, DMRTA2, DMTN, DNAAF1, DNAAF11, DNAAF19, DNAAF3, DNAAF4, DNAH5, DNAI2, DNAI4, DNAJA3,
DNAJC13, DNAJC19, DNASE1L2, DNASE1L3, DNASE2, DND1, DNER, DNM1L, DNM2, DNPH1, DOCK1, DOCK7, DONSON, DOP1B, DPCD, DPPA2, DPPA5, DPY19L2, DPYSL2, DRAXIN, DRC7, DRD1, DRD2, DRG1, DRGX,
DSC3, DSCAM, DSCAML1, DSG4, DSP, DSPP, DTNBP1, DTX1, DTYMK, DUOX1, DUOX2, DUSP1, DUSP10, DUSP2, DUSP22, DUSP3, DUSP4, DUSP5, DUSP6, DVL1, DVL2, DVL3, DYM, DYNC2H1, DYNC2LI1,
DYNLL1, DYNLT1, DYRK1B, DYRK3, DZIP1, DZIP1L, E2F1, E2F4, E2F5, E2F7, E2F8, EBF1, EBF2, EBF3, EBF4, EBP, ECE1, ECE2, ECM1, ECRG4, ECSCR, ECSIT, ECT2, EDA, EDA2R,
EDAR, EDARADD, EDF1, EDIL3, EDN1, EDN2, EDN3, EDNRA, EDNRB, EEF2, EFNA1, EFNA2, EFNA4, EFNB1, EFNB2, EGF, EGFL6, EGFL7, EGFL8, EGFR, EGLN1, EGR1, EGR2, EGR3, EHF,
EHMT1, EID1, EID2, EID2B, EIF2AK3, EIF2B1, EIF2B2, EIF2B3, EIF2B4, EIF2B5, EIF2S2, EIF4A1, EIF4A3, EIF4E, EIF4E2, EIF4EBP1, EIF4H, ELAVL1, ELAVL3, ELF1, ELF2, ELF3, ELF4, ELF5, ELK1,
ELK3, ELK4, ELL, ELL3, ELN, EMD, EML1, EMP1, EMX1, EMX2, EN1, EN2, ENAH, ENAM, ENC1, ENDOG, ENG, ENO3, ENPEP, EOMES, EP300, EPAS1, EPB41L3, EPB41L5, EPB42,
EPCAM, EPGN, EPHA1, EPHA2, EPHA4, EPHA5, EPHA7, EPHA8, EPHB1, EPHB2, EPHB3, EPHB4, EPN1, EPN2, EPO, EPOP, EPOR, ERAP1, ERBB2, ERBB3, ERBB4, ERC1, ERCC1, ERCC2, ERCC3,
EREG, ERF, ERG, ERH, ERMARD, ERMN, ERO1A, ERRFI1, ERVFRD-1, ERVW-1, ESCO2, ESM1, ESR1, ESR2, ESRRB, ESX1, ETNK2, ETS1, ETS2, ETV1, ETV2, ETV3, ETV3L, ETV4, ETV5,
ETV6, ETV7, EVC, EVI5, EVL, EVPL, EVX1, EVX2, EXOC6, EXT1, EXT2, EYA1, EYA2, EYA3, EYA4, EYS, EZH2, EZR, F11R, F2, F2RL1, F7, FA2H, FABP4, FABP7,
FABP9, FADD, FAIM2, FAM120B, FAM161A, FAM20A, FAM20C, FAM3C, FANCA, FANCC, FANCF, FANCG, FAP, FARP1, FARP2, FAS, FASLG, FASN, FAT3, FAT4, FBF1, FBL, FBN1, FBN2, FBXL15,
FBXO40, FBXO45, FBXO5, FBXO9, FBXW4, FBXW7, FBXW8, FCRLA, FECH, FEM1B, FER, FERD3L, FERMT2, FERMT3, FES, FEV, FEZF1, FEZF2, FFAR2, FGD1, FGF1, FGF10, FGF12, FGF13, FGF16,
FGF18, FGF19, FGF2, FGF20, FGF22, FGF23, FGF3, FGF4, FGF5, FGF6, FGF7, FGF8, FGF9, FGFR1, FGFR2, FGFR3, FGFRL1, FGR, FHL1, FHL2, FHL3, FHOD3, FIG4, FIGLA, FIGNL1,
FIS1, FJX1, FKBP1A, FKBP4, FKBP6, FKBP8, FKTN, FLCN, FLG, FLI1, FLII, FLNA, FLNB, FLNC, FLOT1, FLT1, FLT3, FLT3LG, FLT4, FLVCR1, FMN2, FN1, FN3K, FNBP1L, FNDC3A,
FNIP1, FOS, FOSL1, FOXA1, FOXA2, FOXA3, FOXB1, FOXB2, FOXC1, FOXC2, FOXD1, FOXD2, FOXD3, FOXD4, FOXD4L1, FOXD4L3, FOXD4L4, FOXD4L5, FOXD4L6, FOXE1, FOXE3, FOXF1, FOXF2, FOXG1, FOXH1,
FOXI1, FOXI2, FOXJ1, FOXJ2, FOXJ3, FOXK1, FOXK2, FOXL1, FOXL2, FOXM1, FOXN1, FOXN2, FOXN4, FOXO1, FOXO3, FOXO4, FOXP1, FOXP2, FOXP3, FOXP4, FOXQ1, FOXR1, FOXR2, FOXS1, FPGS,
FRAS1, FRAT1, FRAT2, FREM1, FREM2, FRG1, FRK, FRS2, FRZB, FSCN2, FSCN3, FSHR, FST, FSTL3, FUT7, FUT8, FUZ, FXN, FXR1, FYN, FZD1, FZD10, FZD2, FZD3, FZD4,
FZD5, FZD6, FZD7, FZD8, FZD9, FZR1, G2E3, G6PD, GAA, GAB1, GAB2, GAB3, GABPA, GABRA5, GABRB2, GABRB3, GABRG2, GADD45B, GADD45G, GAK, GALNT11, GALNTL5, GALR2, GAMT, GAP43,
GART, GAS1, GAS6, GAS7, GATA1, GATA2, GATA3, GATA4, GATA5, GATA6, GATAD2A, GATM, GBA1, GBA2, GBX1, GBX2, GCK, GCM1, GCM2, GCNT1, GCNT3, GCNT4, GDF1, GDF10, GDF11,
GDF15, GDF2, GDF3, GDF5, GDF6, GDF7, GDF9, GDNF, GDPD5, GFAP, GFI1, GFI1B, GFY, GGN, GGNBP2, GH1, GHRH, GHRHR, GHRL, GIGYF2, GIMAP1, GIP, GIPR, GJA1, GJA4,
GJA5, GJA8, GJB2, GJB3, GJB5, GJB6, GJC1, GLG1, GLI1, GLI2, GLI3, GLIS2, GLMN, GLO1, GLRX2, GLRX5, GLUD1, GMCL1, GMNN, GNA11, GNA12, GNA13, GNAO1, GNAQ, GNAS,
GNAT1, GNAT2, GNB4, GNG12, GNGT1, GNPAT, GNPNAT1, GNPTAB, GNRH1, GNRH2, GNRHR, GP1BA, GPAT4, GPC1, GPC2, GPC3, GPD2, GPI, GPLD1, GPM6A, GPM6B, GPNMB, GPR149, GPR161, GPR183,
GPR65, GPSM1, GPSM2, GPX1, GPX4, GRB2, GREM1, GREM2, GRHL1, GRHL2, GRHL3, GRID2, GRIN1, GRIN2A, GRIN2B, GRIN3A, GRIP1, GRK1, GRK2, GRN, GRSF1, GRXCR1, GSC, GSDME, GSK3A,
GSK3B, GSN, GSS, GSTA1, GSTA2, GSTK1, GSTM3, GSX1, GSX2, GTF2IRD1, GTF3C5, GTPBP4, GYS1, GZF1, H1-6, H1-7, HACD1, HAND1, HAND2, HAP1, HAPLN2, HAS2, HBEGF, HBZ, HCCS,
HCK, HCN1, HCN4, HDAC1, HDAC10, HDAC11, HDAC2, HDAC4, HDAC5, HDAC7, HDAC9, HEATR9, HECA, HECTD1, HEG1, HELLS, HELT, HEMGN, HERC1, HERC4, HERC6, HES1, HES3, HES4, HES5,
HES6, HES7, HESX1, HEXB, HEXIM1, HEY1, HEY2, HEYL, HGF, HHAT, HHEX, HHIP, HIC1, HIF1A, HIKESHI, HINFP, HIP1, HIPK1, HIPK2, HIRA, HIVEP3, HLF, HLX, HMG20B, HMGA1,
HMGA2, HMGB2, HMGB3, HMGCL, HMGCR, HMGCS1, HMGN1, HMOX1, HMX1, HMX2, HMX3, HNF1B, HNF4A, HNF4G, HNMT, HNRNPAB, HNRNPC, HNRNPH3, HNRNPU, HOMER1, HOOK1, HOOK3, HOPX, HORMAD1, HOXA1,
HOXA10, HOXA11, HOXA13, HOXA2, HOXA3, HOXA4, HOXA5, HOXA6, HOXA7, HOXA9, HOXB1, HOXB13, HOXB2, HOXB3, HOXB4, HOXB5, HOXB6, HOXB7, HOXB8, HOXB9, HOXC10, HOXC11, HOXC12, HOXC13, HOXC4,
HOXC5, HOXC6, HOXC8, HOXC9, HOXD1, HOXD10, HOXD11, HOXD12, HOXD13, HOXD3, HOXD4, HOXD8, HOXD9, HPCA, HPGD, HPN, HPRT1, HPS1, HPS4, HPS6, HPSE, HRAS, HRG, HRH2, HRH3,
HRNR, HS6ST1, HSBP1, HSD11B1, HSD17B1, HSD17B2, HSD17B3, HSD17B4, HSF1, HSF4, HSP90AB1, HSPA2, HSPA5, HSPE1, HSPG2, HTATIP2, HTR2A, HTR2B, HTR5A, HTRA1, HTRA2, HTT, HUNK, HUS1, HUWE1,
HYAL1, HYAL2, HYDIN, IAPP, IARS1, IBSP, ICAM1, ICMT, ID1, ID2, ID3, ID4, IDH1, IDUA, IFI16, IFITM5, IFNA10, IFNA14, IFNA16, IFNA17, IFNA21, IFNA4, IFNA5, IFNA6, IFNA7,
IFNA8, IFNB1, IFNE, IFNG, IFNK, IFNW1, IFRD1, IFT122, IFT140, IFT172, IFT20, IFT25, IFT38, IFT43, IFT46, IFT52, IFT54, IFT56, IFT57, IFT70A, IFT70B, IFT74, IFT80, IFT81, IFT88,
IGF1, IGF1R, IGF2, IGF2R, IGFBP1, IGFBP2, IGFBP3, IGFBP5, IGFBP7, IGSF10, IGSF3, IGSF9, IHH, IKZF1, IL10, IL11, IL11RA, IL12B, IL15, IL17C, IL18, IL18R1, IL1A, IL1B, IL1RAPL1,
IL2, IL21, IL25, IL3, IL31RA, IL4, IL6, IL6R, IL7, IL7R, ILDR2, ILK, IMMP2L, INA, ING2, INHA, INHBA, INHBB, INHBC, INHBE, INKA1, INPP5B, INPP5K, INPPL1, INS,
INSC, INSIG1, INSIG2, INSL3, INSL4, INSL6, INSM1, INSR, INTU, INVS, IPMK, IQCB1, IQGAP1, IQUB, IRAK1, IREB2, IRF1, IRF4, IRF6, IRF8, IRS1, IRS2, IRX1, IRX2, IRX3,
IRX4, IRX5, ISL1, ISL2, ITFG2, ITGA11, ITGA2, ITGA3, ITGA4, ITGA5, ITGA6, ITGA7, ITGA8, ITGAM, ITGAV, ITGAX, ITGB1, ITGB1BP1, ITGB1BP2, ITGB2, ITGB3, ITGB4, ITGB5, ITGB6, ITGB7,
ITGB8, ITK, ITM2C, ITPR1, IVL, JAG1, JAG2, JAGN1, JAK1, JAK2, JAK3, JAM3, JARID2, JHY, JMJD6, JPH1, JUN, JUNB, JUND, KASH5, KAT2A, KAT6A, KAT8, KAZALD1, KAZN,
KCNA2, KCNAB2, KCNE2, KCNH1, KCNJ1, KCNJ10, KCNJ8, KCNK3, KCNK9, KCNQ4, KCTD15, KDF1, KDM1A, KDM1B, KDM2B, KDM5A, KDM6A, KDM6B, KDM7A, KDR, KEAP1, KEL, KERA, KIAA0586, KIDINS220,
KIF14, KIF16B, KIF17, KIF20B, KIF24, KIF26B, KIF27, KIF2A, KIF3A, KIF3B, KIFBP, KIRREL3, KIT, KITLG, KL, KLF1, KLF10, KLF15, KLF2, KLF3, KLF4, KLF5, KLF6, KLF7, KLHL1,
KLHL10, KLHL17, KLHL3, KLHL40, KLHL41, KLK14, KLK4, KLK6, KLK8, KMT2A, KMT2B, KMT2D, KMT2E, KMT5B, KNDC1, KNL1, KRAS, KRIT1, KRT10, KRT12, KRT13, KRT14, KRT16, KRT17, KRT19,
KRT2, KRT25, KRT27, KRT3, KRT33B, KRT6A, KRT71, KRT75, KRT8, KRT83, KRT84, KRTAP4-3, KRTAP4-5, KRTAP4-8, KRTAP4-9, KRTDAP, KY, L3MBTL1, L3MBTL3, LAMA1, LAMA2, LAMA3, LAMA5, LAMB1, LAMB2,
LAMB3, LAMC1, LAMC3, LARGE1, LATS1, LATS2, LBH, LBX1, LCE1A, LCE1B, LCE1C, LCE1D, LCE1E, LCE1F, LCE2A, LCE2B, LCE2C, LCE2D, LCE3A, LCE3B, LCE3C, LCE3D, LCE3E, LCE4A, LCE5A,
LCE6A, LCK, LCLAT1, LCP1, LDB1, LDB2, LEF1, LEFTY1, LEFTY2, LEMD2, LEMD3, LENEP, LEO1, LEP, LEPR, LFNG, LGALS1, LGALS3, LGALS8, LGI4, LGR4, LGR5, LHB, LHCGR, LHX1,
LHX2, LHX3, LHX4, LHX5, LHX6, LHX8, LHX9, LIAS, LIF, LIG4, LILRB1, LIMD1, LIMS1, LIN28A, LIN7A, LIN7C, LINGO1, LIPA, LITAF, LLGL1, LMBR1, LMNA, LMO2, LMO4, LMOD1,
LMOD2, LMOD3, LMTK1, LMX1A, LMX1B, LNPK, LOC100996750, LOC102724334, LONP1, LORICRIN, LOX, LOXL1, LOXL2, LOXL3, LPIN1, LRG1, LRIG1, LRIG2, LRIG3, LRMDA, LRP1, LRP2, LRP4, LRP5, LRP6,
LRP8, LRRC10, LRRC17, LRRC8A, LRRC8C, LRRK1, LRRK2, LRTOMT, LSM14A, LSM14B, LSR, LST1, LTA, LTB, LTBP3, LTBP4, LTBR, LTF, LUZP1, LY6D, LY6E, LY6H, LYL1, LYN, LZTS2
